# PMC2620272__F4

Organism: Homo sapiens
Source: Harmonizome dataset PFOCR Pathway Figure Associations 2023
Set type: pathway

Bimodal genes that were switched "on" as a result of HIV infection in KEGG T-cell receptor signalling pathways (Pathway Figure Optical Character Recognition, )

Genes (11):
- APOM (apolipoprotein M)
- CD28 (CD28 molecule)
- CD36 (CD36 molecule (CD36 blood group))
- CDA (cytidine deaminase)
- CRB2 (crumbs cell polarity complex component 2)
- CTLA4 (cytotoxic T-lymphocyte associated protein 4)
- DAO (D-amino acid oxidase)
- FYN (FYN proto-oncogene, Src family tyrosine kinase)
- ITK (IL2 inducible T cell kinase)
- LAT (linker for activation of T cells)
- LCK (LCK proto-oncogene, Src family tyrosine kinase)

Study: PMC2620272
Link: https://pfocr.wikipathways.org/figures/PMC2620272__F4.html
